Gene set: determination of bilateral symmetry
Species: Homo sapiens
Database: Harmonizome dataset GO Biological Process Annotations 2023
Description: The establishment of an organism's body plan or part of an organism with respect to a single longitudinal plane. The pattern can either be symmetric, such that the halves are mirror images, or asymmetric where the pattern deviates from this symmetry. (Gene Ontology, GO_0009855)
Link: http://amigo.geneontology.org/amigo/term/GO_0009855
Set type: biological process
Association: gene-biological process associations from curated gene annotations
Measurement: association by literature curation

Genes (29):
- PIERCE1 (piercer of microtubule wall 1)
- DNAAF4 (dynein axonemal assembly factor 4)
- PIERCE2 (piercer of microtubule wall 2)
- DNAI2 (dynein axonemal intermediate chain 2)
- FOXJ1 (forkhead box J1)
- MKKS (MKKS centrosomal shuttling protein)
- DNAH11 (dynein axonemal heavy chain 11)
- PITX2 (paired like homeodomain 2)
- DLL1 (delta like canonical Notch ligand 1)
- CFC1 (cryptic, EGF-CFC family member 1)
- GALNT11 (polypeptide N-acetylgalactosaminyltransferase 11)
- ODAD2 (outer dynein arm docking complex subunit 2)
- CITED2 (Cbp/p300 interacting transactivator with ED-rich tail 2)
- STIL (STIL centriolar assembly protein)
- NPHP3 (nephrocystin 3)
- ODAD3 (outer dynein arm docking complex subunit 3)
- CFAP53 (cilia and flagella associated protein 53)
- BBS7 (Bardet-Biedl syndrome 7)
- NOTCH1 (notch receptor 1)
- PKD2 (polycystin 2, transient receptor potential cation channel)
- TBX1 (T-box transcription factor 1)
- ARL6 (ARF like GTPase 6)
- DNAAF19 (dynein axonemal assembly factor 19)
- DNAI1 (dynein axonemal intermediate chain 1)
- ZIC3 (Zic family zinc finger 3)
- DNAH5 (dynein axonemal heavy chain 5)
- MMP23A (matrix metallopeptidase 23A (pseudogene))
- LEFTY1 (left-right determination factor 1)
- KIF3B (kinesin family member 3B)
